Organism: Homo sapiens
Source: DGIdb

Targets (6):
- APOBEC3G (apolipoprotein B mRNA editing enzyme catalytic subunit 3G): DTC
- GFER (growth factor, augmenter of liver regeneration): DTC
- APOBEC3F (apolipoprotein B mRNA editing enzyme catalytic subunit 3F): DTC
- APOBEC3A (apolipoprotein B mRNA editing enzyme catalytic subunit 3A): DTC
- NFE2L2 (NFE2 like bZIP transcription factor 2): DTC
- KDM4A (lysine demethylase 4A): DTC

Compound: GNF-PF-4242
